Organism: Homo sapiens
Source: Harmonizome dataset HMDB Metabolites of Enzymes
Set type: metabolite
Association: protein-metabolite associations by manual literature curation
Measurement: association by literature curation

Genes (34):
- P4HB (prolyl 4-hydroxylase subunit beta)
- CPT1B (carnitine palmitoyltransferase 1B)
- CPT2 (carnitine palmitoyltransferase 2)
- MOGAT1 (monoacylglycerol O-acyltransferase 1)
- CES1 (carboxylesterase 1)
- PNLIP (pancreatic lipase)
- CETP (cholesteryl ester transfer protein)
- MOGAT3 (monoacylglycerol O-acyltransferase 3)
- CEL (carboxyl ester lipase)
- PLB1 (phospholipase B1)
- MOGAT2 (monoacylglycerol O-acyltransferase 2)
- LIPE (lipase E, hormone sensitive type)
- LIPG (lipase G, endothelial type)
- DGAT1 (diacylglycerol O-acyltransferase 1)
- APOA5 (apolipoprotein A5)
- CPT1A (carnitine palmitoyltransferase 1A)
- LIPF (lipase F, gastric type)
- APOA1 (apolipoprotein A1)
- APOB (apolipoprotein B)
- APOC3 (apolipoprotein C3)
- APOA4 (apolipoprotein A4)
- MTTP (microsomal triglyceride transfer protein)
- PNPLA3 (patatin like domain 3, 1-acylglycerol-3-phosphate O-acyltransferase)
- LPL (lipoprotein lipase)
- LIPC (lipase C, hepatic type)
- CD36 (CD36 molecule (CD36 blood group))
- SLC27A1 (solute carrier family 27 member 1)
- MGLL (monoglyceride lipase)
- PNLIPRP1 (pancreatic lipase related protein 1)
- PNPLA4 (patatin like domain 4, phospholipase and triacylglycerol lipase)
- PNLIPRP2 (pancreatic lipase related protein 2 (gene/pseudogene))
- APOE (apolipoprotein E)
- LIPA (lipase A, lysosomal acid type)
- DGAT2 (diacylglycerol O-acyltransferase 2)

Gene list: TG(20:1(11Z)/15:0/20:5(5Z,8Z,11Z,14Z,17Z))
Link: http://www.hmdb.ca/metabolites/HMDB50334
